Organism: Rattus norvegicus
Source: Gene Ontology annotations
Aspect: biological process
Evidence codes: IEP expression pattern; ISO sequence orthology

Genes annotated directly (4):
- Mc4r (melanocortin 4 receptor): involved in, ISO
- Nucb2 (nucleobindin 2): involved in, IEP PMID:17036007
- Pomc (proopiomelanocortin): involved in, ISO
- Slc24a4 (solute carrier family 24 member 4): acts upstream of, ISO

GO term: response to melanocyte-stimulating hormone
Any process that results in a change in state or activity of a cell or an organism (in terms of movement, secretion, enzyme production, gene expression, etc.) as a result of a melanocyte-stimulating hormone stimulus. The binding of any one of three melanocyte-stimulating hormones causes dispersal of melanosomes in melanophores of poikilothermic vertebrates.
Identifier: GO:1990680
Synonyms: response to MSH
Parent terms: is a response to peptide hormone
